Organism: Aspergillus nidulans FGSC A4
Source: Gene Ontology annotations
Aspect: cellular component
Evidence codes: IBA biological aspect of ancestor; IEA electronic annotation

Genes annotated directly (3):
- ANIA_08879: part of, IBA
- ANIA_06493: part of, IBA
- ANIA_10061: part of, IBA

Genes annotated directly: part of, IBA; IEA (6):
ANIA_01002, ANIA_01988, exo70, exo84, ANIA_00462, ANIA_11007

GO term: exocyst
A vesicle tethering complex peripherally associated with the plasma membrane that determines where vesicles dock and fuse. At least eight complex components are conserved between yeast and mammals.
Identifier: GO:0000145
Synonyms: exocyst complex; Sec6/8 complex
Parent terms: is a vesicle tethering complex; part of cell cortex
